Organism: Caenorhabditis elegans
Source: Gene Ontology annotations
Aspect: biological process
Evidence codes: IBA biological aspect of ancestor; IMP mutant phenotype; ISS sequence or structural similarity

Genes annotated directly (6):
- prp-19 (Pre-mRNA-processing factor 19): involved in, IMP PMID:23149939
- mag-1 (Protein mago nashi homolog): involved in, IMP PMID:23149939
- eol-1 (Decapping nuclease): involved in, ISS PMID:25274815
- hel-1 (Spliceosome RNA helicase DDX39B homolog): involved in, IMP PMID:23149939
- rnp-4 (RNA-binding protein rnp-4): involved in, IMP PMID:23149939
- F33D11.10 (RNA helicase): involved in, IMP PMID:23149939

Genes annotated directly: involved in, IBA (7):
exos-4.2 sup-46 crn-5 exos-9 exos-4.1 exos-8 exos-7

Further genes annotated to more specific terms (2):
ZK1248.15, dis-3

GO term: nuclear mRNA surveillance
A process that identifies and degrades defective or aberrant mRNAs within the nucleus.
Identifier: GO:0071028
Synonyms: nuclear aberrant mRNA catabolic process; nuclear mRNA quality control
Parent terms: is a nuclear-transcribed mRNA catabolic process; is a nuclear RNA surveillance
Child terms with annotated genes: nuclear mRNA surveillance of spliceosomal pre-mRNA splicing (1); nuclear mRNA surveillance of mRNA 3'-end processing (1); nuclear mRNA surveillance of mRNP export (1)
